# PMC3564263-msb201265-s9.xls-Up-regulated-ADAMTSL1

Organism: Homo sapiens
Source: Enrichr library Rummagene signatures
Set type: gene sets mined from supplementary tables of open-access papers
Resource: https://rummagene.com/

Labelled up (33):
- KIFC1 (kinesin family member C1)
- PRICKLE1 (prickle planar cell polarity protein 1)
- ANKRD6 (ankyrin repeat domain 6)
- PLSCR1 (phospholipid scramblase 1)
- HS6ST2 (heparan sulfate 6-O-sulfotransferase 2)
- MYO10 (myosin X)
- CDK5R2 (cyclin dependent kinase 5 regulatory subunit 2)
- GPT2 (glutamic--pyruvic transaminase 2)
- SESN1 (sestrin 1)
- GADD45G (growth arrest and DNA damage inducible gamma)
- PREP (prolyl endopeptidase)
- ZFP57 (ZFP57 zinc finger protein)
- WWC2 (WW and C2 domain containing 2)
- MAGI1 (membrane associated guanylate kinase, WW and PDZ domain containing 1)
- TNFRSF19 (TNF receptor superfamily member 19)
- DIDO1 (death inducer-obliterator 1)
- NR6A1 (nuclear receptor subfamily 6 group A member 1)
- NRARP (NOTCH regulated ankyrin repeat protein)
- UNC5B (unc-5 netrin receptor B)
- SLC25A33 (solute carrier family 25 member 33)
- PTDSS2 (phosphatidylserine synthase 2)
- LEF1 (lymphoid enhancer binding factor 1)
- CD24 (CD24 molecule)
- GLIS3 (GLIS family zinc finger 3)
- FZD8 (frizzled class receptor 8)
- ZMIZ1 (zinc finger MIZ-type containing 1)
- TMEM63A (transmembrane protein 63A)
- DENND2C (DENN domain containing 2C)
- GCLC (glutamate-cysteine ligase catalytic subunit)
- ATF7IP (activating transcription factor 7 interacting protein)
- SKAP2 (src kinase associated phosphoprotein 2)
- FZD7 (frizzled class receptor 7)
- ARHGEF3 (Rho guanine nucleotide exchange factor 3)

Study: PMC3564263
